Disease: combined oxidative phosphorylation deficiency 11
Species: Danio rerio
Database: Alliance of Genome Resources disease annotations
Description: A combined oxidative phosphorylation deficiency characterized by neonatal hypotonia, lactic acidosis, death in infancy and in some cases respiratory insufficiency, foot deformities, or seizures that has material basis in homozygous or compound heterozygous mutation in the RMND1 gene on chromosome 6q25.1.
Identifier: DOID:0111481
Synonyms: combined oxidative phosphorylation defect type 11; COXPD11; infantile encephaloneuromyopathy, due to mitochondrial translation defect
Parent terms: is a autosomal recessive disease; is a combined oxidative phosphorylation deficiency
Evidence codes: IEA electronic annotation

Associated genes (1):
- rmnd1 (required for meiotic nuclear division 1 homolog): implicated via orthology, IEA based on RMND1 (Hsa)
